GO term: membrane protein proteolysis
Species: Gallus gallus
Database: Gene Ontology annotations
Description: The proteolytic cleavage of a transmembrane protein leading to the release of its intracellular or ecto-domains.
Identifier: GO:0033619
Parent terms: is a proteolysis
Child terms with annotated genes: membrane protein ectodomain proteolysis (16); membrane protein intracellular domain proteolysis (8)
Aspect: biological process
Evidence codes: IBA biological aspect of ancestor; IEA electronic annotation

Genes annotated directly (3):
- SPPL2A (signal peptide peptidase like 2A): involved in, IBA; IEA
- HM13 (histocompatibility minor 13): involved in, IBA; IEA
- SPPL2C (signal peptide peptidase like 2C): involved in, IBA; IEA

Genes annotated directly: involved in, IEA (6):
- TMPRSS6 (transmembrane serine protease 6)
- AFG3L2 (AFG3 like matrix AAA peptidase subunit 2)
- PARL (presenilin associated rhomboid like)
- RHBDD1 (rhomboid domain containing 1)
- CTSH (cathepsin H)
- RET (ret proto-oncogene)

Further genes annotated to more specific terms (16):
BACE2, ADAM19, DAG1, MBTPS1, PRKCQ, MBTPS2, BACE1, PSENEN, ERAP1, ADAM10, ADAM17, MYH9, PSEN1, PSEN2, ADAM9, NCSTN
